GO term: mechanoreceptor activity
Species: Macaca mulatta
Database: Gene Ontology annotations
Description: Combining with a mechanical force and transmitting the signal from one side of the membrane to the other to initiate a change in cell activity or state as part of signal transduction.
Identifier: GO:0140897
Parent terms: is a transmembrane signaling receptor activity
Aspect: molecular function
Evidence codes: IEA electronic annotation; ISS sequence or structural similarity

Genes annotated directly (1):
- APLNR (apelin receptor): enables, IEA; ISS
